GO term: citrate transport
Species: Aspergillus nidulans FGSC A4
Database: Gene Ontology annotations
Description: The directed movement of citrate, 2-hydroxy-1,2,3-propanetricarboxylate, into, out of or within a cell, or between cells, by means of some agent such as a transporter or pore.
Identifier: GO:0015746
Parent terms: is a tricarboxylic acid transport
Child terms with annotated genes: mitochondrial citrate transmembrane transport (3)
Aspect: biological process
Evidence codes: IEA electronic annotation

Genes annotated directly (3):
- ANIA_05656 (MFS transporter): involved in, IEA
- ANIA_07167 (uncharacterized protein): involved in, IEA
- ANIA_10920 (uncharacterized protein): involved in, IEA

Further genes annotated to more specific terms (3):
- ANIA_08274 (putative mitochondrial DNA replication protein (Yhm2))
- ANIA_03461 (putative mitochondrial tricarboxylate transporter (Ctp))
- ANIA_05298 (uncharacterized protein)
